Organism: Homo sapiens
Source: ChEA3 tissue library, lymphatic
Content: genes co-expressed with the factor in samples of this tissue

Co-expressed genes (300):
NIBAN3, GEN1, RP11-578O24.2, CTA-714B7.4, SAMD7, GRAMD4P4, IGHV3-41, GRAMD4P2, BMPR1AP2, NAPSA, RP11-379K17.9, SLC2A5, DSCR8, TLX2, COX7BP1, PPP4R4, PNMA6A, IGLJ1, KLHL6, RP11-30H9.1, BMPR1AP1, PHF21B, MINDY4, AL162151.3, CD72,
GPR160, RP11-356M20.1, RP11-393B14.2, SLC6A21P, CNTNAP1, IGKV1D-12, HOMER2P1, IGHJ3P, TMPRSS6, HOXD12, NAPSB, RP11-379K17.2, RP11-810K23.7, SLC25A19, SPIB, RP11-341D18.5, OR6S1, LHFPL3, MYO7A, NFATC2IP, TCL1A, TNFRSF13B, H2AB1, POU2AF1, KCNC3,
AC090945.1, AC006987.6, DQX1, CCR10, FEV, TSKS, FAM156A, IRF4, BIK, ICAM5, CARD11, IQCF6, AC016577.1, IL4R, POLD1, AC006987.4, AL589743.1, HNF1B, PIF1, FBXO41, BATF, POU2F2, MSGN1, RBMY1D, RP11-132J14.3,
SYMPK, ERVV-1, AP000362.1, RARRES2P2, RP11-554D14.4, AC069257.6, PABPC1L, HIVEP3, CCDC182, ELL3, CLECL1, PKN3, SLC38A5, FANCD2, RRP9, BLNK, DGKG, GGT4P, CAD, KHDC4, RECQL5, CXADRP3, KRT8P30, DUSP15, DDX11,
NUP210, DSCR4, ZNF580, CTD-2318O12.1, MGAT3, RP11-434D2.11, RFTN1, RUVBL1, OR4Q1P, RP11-554D14.2, RCCD1, SYK, POU2AF3, RP11-551L14.7, LL0YNC03-29C1.1, DRC9, RTL4, ISL2, FBXO46, PITX1, IGLVIVOR22-1, RP11-29H23.7, CD37, CHST2, DBF4B,
CARMIL3, CPT1B, RP11-366M4.8, CRYBA4, SRRT, POLQ, WDR4, RP11-1212A22.7, CYCSP10, CLK2, GOLGA8A, SIT1, WDR6, KCNAB3, CARMIL2, MAGEA9, MAP3K14, INO80E, TTBK1, GTSF1L, AC024937.6, NAT10, TLR9, CSK, TTLL3,
PTPN1, MYO19, PFAS, NPIPB5, ATP13A1, PNN, C21orf58, MRPS25, FANCA, ZNF783, RP11-22B23.1, NSUN5P1, INPP5J, CHERP, NPIPB11, TARDBPP2, TYSND1, MCOLN2, AGGF1P2, METTL3, USP4, TNP2, RP11-528A10.1, CHKB-CPT1B, FBXW12,
IGHA2, TMA16, SNRNP70, KLHDC4, AEN, PLA2G2D, PLXNA3, INPP5F, RP13-685P2.7, RPL39P36, CBLN3, HLA-DMA, U2AF2, RIMS3, RP11-1134I14.2, PLCXD1, IL12A, RP11-22B23.2, ABHD14B, TACC3, VNN1, TTC24, MT1H, BTAF1, MSH5,
STAT6, DENND4B, RP11-288C17.1, RNF183, SLC4A5, TBC1D27P, IGLV6-57, RELL2, ANKLE1, IRF3, SNRPA, GRIPAP1, LBHD1, E2F5, CNOT3, LIG1, EIF2B5, ILF3, KLHL14, RP11-133N21.7, RUBCNL, FUS, RP11-242D8.2, KDM5C, FEM1AP1,
SH2B1, CHTF18, RP1-151B14.9, ABCA7, WASH5P, VARS2, NT5DC2, CLPTM1L, DTX3, ACIN1, TRAF4, BCL7A, LENG8, POTEM, NFKBIE, HLA-DRB9, WDR91, FCRL5, ADAT2, RPS24P17, BPIFA4P, MAGEB1, OGT, MIR9-1HG, DUSP5P1,
CCDC88C, LRRC34, VSTM2B, AGGF1P1, RP11-141C7.3, CRYBB1, CXXC1, IFNLR1, KCNN4, AP002414.1, GOLGA8B, IGHM, CCDC137, HMCN2, YEATS2, CDCA7, PELP1, DUSP13B, HLA-DRB3, GOLGA2P5, UGT2B29P, ZNF202, THAP12P7, SLC12A3, RP11-566K19.5,
CYB561A3, PYCR2, TRBJ2-6, ZBTB48, GOT2, RP11-417P24.1, CCDC190, PPAN, CTD-2331H12.5, ZNF586, KCNK10, SUGP2, INTS6L, KB-226F1.4, IGHV3-22, TRAF3, NPIPB4, XRCC3, CLEC17A, IGKV3-15, POLM, DAZAP1, SAFB2, ZC3H4, PABIR2

Transcription factor: PRDM15 (PR/SET domain 15)
